regulation of triglyceride transport
Mus musculus, Gene Ontology annotations

Any process that modulates the frequency, rate or extent of triglyceride transport.

Identifier: GO:1905883
Synonyms: regulation of triacylglycerol transport
Parent terms: is a regulation of acylglycerol transport
Regulates: regulates triglyceride transport
Child terms with annotated genes: positive regulation of triglyceride transport (4)
Aspect: biological process
Evidence codes: IEA electronic annotation; IMP mutant phenotype; ISO sequence orthology

Genes annotated directly (2):
- Angptl3 (angiopoietin-like 3): involved in, IMP PMID:19542565; IEA; ISO
- Angptl4 (angiopoietin-like 4): involved in, IMP PMID:19542565; IEA; ISO

Further genes annotated to more specific terms (4):
- Dennd5b (DENN domain containing 5B)
- Lpcat3 (lysophosphatidylcholine acyltransferase 3)
- Lpl (lipoprotein lipase)
- Prap1 (proline-rich acidic protein 1)
